Organism: Xenopus laevis
Source: Gene Ontology annotations
Aspect: biological process
Evidence codes: IDA direct assay

Genes annotated directly (1):
- frzb.S (frizzled related protein S homeolog): acts upstream of or within, IDA (has input wnt8a.L; part of canonical Wnt signaling pathway) PMID:19906850

Further genes annotated to more specific terms (6):
- erp29.S (endoplasmic reticulum protein 29 S homeolog)
- hnf1a.L (HNF1 homeobox A L homeolog)
- hnf1a.S (HNF1 homeobox A S homeolog)
- hnf1b.L (HNF1 homeobox B L homeolog)
- hnf1b.S (HNF1 homeobox B S homeolog)
- vip.L (vasoactive intestinal peptide L homeolog)

GO term: establishment of protein localization to extracellular region
The directed movement of a protein to a specific location within the extracellular region.
Identifier: GO:0035592
Synonyms: establishment of protein localisation in extracellular region; establishment of protein localization in extracellular region
Parent terms: is a establishment of protein localization
Child terms with annotated genes: protein secretion (6)
